Organism: Mus musculus
Source: miEAA, miRBase Seed family mature

microRNAs (1):
- mmu-miR-6412

microRNA set: CGAAACC
